Term: corneal endothelial dystrophy
Species: Homo sapiens
Database: DISEASES (Jensen lab), knowledge channel; confidence from 1 to 5
Description: A corneal dystrophy that affects the corneal endothelium and/or the descemet membrane.
Identifier: DOID:0060443
Synonyms: dystrophy of corneal endothelium; endothelial dystrophy
Parent terms: is a corneal dystrophy
Child terms with annotated genes: Fuchs' endothelial dystrophy (8)

Genes annotated directly: confidence 5, MedlinePlus (8):
AGBL1, ATP1B1, COL8A2, KANK4, LAMC1, SLC4A11, TCF4, ZEB1
